# RNF103

Organism: Homo sapiens
Source: miEAA, miRTarBase mature

microRNAs (6):
- hsa-miR-21-5p
- hsa-miR-92b-3p
- hsa-miR-32-5p
- hsa-miR-92a-3p
- hsa-miR-320a-3p
- hsa-miR-320b
